membrane repolarization during atrial cardiac muscle cell action potential
Rattus norvegicus, Gene Ontology annotations

The process in which ions are transported across a membrane such that the atrial cardiomyocyte membrane potential changes in the direction from the positive membrane potential at the peak of the action potential towards the negative resting potential.

Identifier: GO:0098914
Parent terms: is a membrane repolarization during cardiac muscle cell action potential; is a atrial cardiac muscle cell membrane repolarization; part of atrial cardiac muscle cell action potential
Aspect: biological process
Evidence codes: IEA electronic annotation; ISO sequence orthology

Genes annotated directly (4):
- Kcna5 (potassium voltage-gated channel subfamily A member 5): involved in, IEA; ISO
- Kcnj5 (potassium inwardly-rectifying channel, subfamily J, member 5): involved in, ISO
- Kcnn2 (potassium calcium-activated channel subfamily N member 2): involved in, ISO
- Kcnq1 (potassium voltage-gated channel subfamily Q member 1): involved in, ISO
